Relations of Homo sapiens ADH1B in MSigDB transcription factor motif sets, through Pathway Commons

ADH1B has its expression controlled by POU2F1.